Disease: arthritis
Species: Rattus norvegicus
Database: Rat Genome Database disease ontology annotations
Description: A bone inflammation disease that involves a response to irritation or injury, characterized by joint pain, swelling, stiffness located in joint.
Identifier: DOID:848
Synonyms: arthritides; inflammatory disorder of joint; polyarthritis
Parent terms: is a bone inflammation disease; is a arthropathy
Child terms with annotated genes: Blau syndrome (1); autoimmune interstitial lung, joint, and kidney disease (2); chondrocalcinosis (3); gout (24); rheumatic fever (25); ankylosing spondylitis (36); rheumatoid arthritis (482); septic arthritis (12); osteoarthritis (257); Spondylarthritis (11); Experimental Arthritis (236); Sacroiliitis (1); Autoinflammation with Arthritis and Dyskeratosis (1); psoriatic arthritis (25)
Further genes annotated only to more specific terms: 822
Evidence codes: IMP mutant phenotype; ISO sequence orthology

Genes annotated directly (38):
- Alpl (alkaline phosphatase, biomineralization associated): ISO from ClinVar PMID:11745997
- Ankh (ANKH inorganic pyrophosphate transport regulator): ISO PMID:10894769
- B2m (beta-2 microglobulin): ISO PMID:16575857
- Cd40 (CD40 molecule): ISO PMID:23256180
- Cd69 (Cd69 molecule): ISO from CTD PMID:12882836
- Cnr2 (cannabinoid receptor 2): IMP PMID:18075852
- Col2a1 (collagen type II alpha 1 chain): ISO from CTD PMID:17299831
- Col4a1 (collagen type IV alpha 1 chain): ISO from ClinVar PMID:25741868
- Copa (coat protein complex I subunit alpha): ISO from CTD PMID:25894502
- Crp (C-reactive protein): ISO PMID:17596285
- Cul9 (cullin 9): ISO from ClinVar PMID:25741868
- Dnase1l3 (deoxyribonuclease 1L3): ISO from ClinVar PMID:25741868
- Dock8 (dedicator of cytokinesis 8): ISO from ClinVar PMID:25167861
- Ehmt1 (euchromatic histone lysine methyltransferase 1): ISO from ClinVar PMID:25741868
- Fas (Fas cell surface death receptor): ISO from ClinVar PMID:18948840
- Fcgr3a (Fc gamma receptor 3A): ISO PMID:19005160 | susceptibility, ISO PMID:19026120
- Gata2 (GATA binding protein 2): ISO from ClinVar PMID:25741868
- Gc (vitamin D binding protein): susceptibility, ISO PMID:21844150
- Hp (haptoglobin): ISO from CTD PMID:16597321
- Htra1 (HtrA serine peptidase 1): ISO from ClinVar PMID:25741868
- Ifngr1 (interferon gamma receptor 1): ISO from ClinVar PMID:10192386
- Il23r (interleukin 23 receptor): susceptibility, ISO PMID:19035472
- Irf5 (interferon regulatory factor 5): ISO PMID:32743529
- Nipal4 (NIPA-like domain containing 4): ISO from ClinVar PMID:25741868
- Nod2 (nucleotide-binding oligomerization domain containing 2): ISO from ClinVar PMID:11385576
- Parp1 (poly (ADP-ribose) polymerase 1): ISO PMID:16461442
- Pstpip1 (proline-serine-threonine phosphatase-interacting protein 1): ISO from ClinVar PMID:28492532
- RT1-Ba (RT1 class II, locus Ba): ISO PMID:20472930
- RT1-Bb (RT1 class II, locus Bb): ISO PMID:20472930
- RT1-CE13 (RT1 class I, locus CE13): ISO PMID:10648455
- RT1-M5 (RT1 class Ib, locus M5): ISO PMID:10648455
- Scn5a (sodium voltage-gated channel alpha subunit 5): ISO from ClinVar PMID:17905336
- Sele (selectin E): ISO PMID:16207337
- Syk (spleen associated tyrosine kinase): ISO from ClinVar PMID:25741868; ISO from CTD PMID:33782605
- Tgfbr2 (transforming growth factor, beta receptor 2): ISO from ClinVar PMID:25741868
- Tlr4 (toll-like receptor 4): susceptibility, ISO PMID:19395541
- Unc93b1 (unc-93B1 regulator of TLR signaling): ISO from ClinVar PMID:38780621
- Zfp36 (zinc finger protein 36): ISO from CTD PMID:15944294

Genes annotated directly: ISO from ClinVar (4):
Col4a2, Slc34a3, Umod, Reln
